# Reticulocytosis

Organism: Homo sapiens
Source: Rat Genome Database disease ontology annotations
Evidence codes: EXP inferred from experiment; IAGP association of genotype and phenotype; IDA direct assay

An increase in circulating RETICULOCYTES, which is among the simplest and most reliable signs of accelerated ERYTHROCYTE production. Reticulocytosis occurs during active BLOOD regeneration (stimulation of red bone marrow) and in certain types of ANEMIA, particularly CONGENITAL HEMOLYTIC ANEMIA.

Genes annotated directly (6):
- ANK1 (ankyrin 1): severity, IAGP PMID:11372755
- SOD2 (superoxide dismutase 2): EXP from CTD PMID:20800516
- PARK7 (Parkinsonism associated deglycase): EXP from CTD PMID:20800516
- GPX1 (glutathione peroxidase 1): IDA PMID:6320862
- RHAG (Rh associated glycoprotein): IAGP from ClinVar
- LRBA (LPS responsive beige-like anchor protein): IAGP from ClinVar PMID:25741868

Identifier: DOID:9000582
Synonyms: Reticulocytoses
Parent terms: is a Signs and Symptoms
